Organism: Mus musculus
Source: Mouse Genome Informatics, Mammalian Phenotype annotations of single-gene genotypes

Genes whose perturbation gives this phenotype (4):
- Ovol1 (ovo like zinc finger 1): Ovol1<tm1Efu>/Ovol1<tm1Efu> PMID:9808631
- Lhfpl2 (lipoma HMGIC fusion partner-like 2): Lhfpl2<vgim>/Lhfpl2<vgim>
- Pax8 (paired box 8): Pax8<tm1Pgr>/Pax8<tm1Pgr> PMID:17082261
- Loxl1 (lysyl oxidase-like 1): Loxl1<tm1Tili>/Loxl1<tm1Tili> PMID:14745449

Phenotype: dilated uterine cervix
stretched or widened aperture of the lower opening of the uterus to the vagina
Identifier: MP:0001136
Synonyms: cervical canal dilation; dilated canalis cervicis uteri; dilated caudal segment of uterus; dilated cervical canal; dilated cervical canal of uterus; dilated cervix uteri
Parent terms: is a abnormal uterine cervix morphology
